# central vacuole

Organism: Arabidopsis thaliana
Source: Gene Ontology annotations
Aspect: cellular component
Evidence codes: IDA direct assay

A membrane-enclosed sac that takes up most of the volume of a mature plant cell. Functions include storage, separation of toxic byproducts, and cell growth determination.

Genes annotated directly (6):
- TIP3;1 (Aquaporin-like superfamily protein): located in, IDA PMID:17905861
- TIP2;2 (tonoplast intrinsic protein 2;2): located in, IDA PMID:19922653
- GAMMA-TIP (gamma tonoplast intrinsic protein): located in, IDA PMID:19922653
- DELTA-TIP (delta tonoplast integral protein): located in, IDA PMID:17905861
- TIP4;1 (tonoplast intrinsic protein 4;1): located in, IDA PMID:19922653
- TIP2;3 (tonoplast intrinsic protein 2;3): located in, IDA PMID:19922653

Identifier: GO:0042807
Parent terms: is a plant-type vacuole
